GO term: positive regulation of acute inflammatory response
Species: Macaca mulatta
Database: Gene Ontology annotations
Description: Any process that activates or increases the frequency, rate, or extent of an acute inflammatory response.
Identifier: GO:0002675
Synonyms: up regulation of acute inflammatory response; up-regulation of acute inflammatory response; upregulation of acute inflammatory response
Parent terms: is a regulation of acute inflammatory response; is a positive regulation of inflammatory response
Regulates: positively regulates acute inflammatory response
Child terms with annotated genes: positive regulation of acute inflammatory response to antigenic stimulus (4); positive regulation of acute inflammatory response to non-antigenic stimulus (2); positive regulation of fever generation (4)
Aspect: biological process
Evidence codes: IEA electronic annotation

Genes annotated directly (3):
- C2CD4A (C2 calcium dependent domain containing 4A): involved in, IEA
- C2CD4B (C2 calcium dependent domain containing 4B): involved in, IEA
- IL6 (interleukin 6): involved in, IEA

Further genes annotated to more specific terms (10):
- CCR7 (C-C motif chemokine receptor 7)
- FFAR2 (free fatty acid receptor 2)
- LOC708732 (free fatty acid receptor 3)
- MAMU-E (major histocompatibility complex, class I, E)
- PARK7 (Parkinsonism associated deglycase)
- PTGS2 (prostaglandin-endoperoxide synthase 2)
- TNF (tumor necrosis factor)
- TNFRSF11A (TNF receptor superfamily member 11a)
- TNFSF11 (TNF superfamily member 11)
- ZP3 (zona pellucida glycoprotein 3)
